Phenotype: abnormal head mesenchyme morphology
Species: Mus musculus
Database: Mouse Genome Informatics, Mammalian Phenotype annotations of single-gene genotypes
Description: any structural anomaly of the primordial embryonic connective tissue of the developing head, consisting of mesenchymal cells supported in interlaminar jelly, that derive mostly from the mesoderm and contribute to head connective tissue, bone and musculature in conjunction with cranial neural crest cells
Identifier: MP:0011260
Synonyms: abnormal cephalic mesenchyme morphology; abnormal cranial mesenchyme morphology
Parent terms: is a abnormal mesenchyme morphology; is a abnormal head development
Child terms with annotated genes: abnormal periocular mesenchyme morphology (2); abnormal ectomesenchyme morphology (2); abnormal pharyngeal arch mesenchyme morphology (2); abnormal frontonasal mesenchyme morphology (5); absent head mesenchyme (1); increased head mesenchyme apoptosis (2); head mesenchyme hypoplasia (1); head mesenchyme hyperplasia (1); abnormal head paraxial mesoderm morphology (1)

Genes whose perturbation gives this phenotype (20):
- Alx3 (aristaless-like homeobox 3): Alx3<tm1Hubr>/Alx3<tm1Hubr> PMID:20534379
- Bmp4 (bone morphogenetic protein 4): Bmp4<tm2(tetO-Bmp4,lacZ)Jfm>/Bmp4<tm2(tetO-Bmp4,lacZ)Jfm> PMID:22219353
- Dync2li1 (dynein cytoplasmic 2 light intermediate chain 1): Dync2li1<tm1Aar>/Dync2li1<tm1Aar> PMID:15371312
- Fbxl19 (F-box and leucine-rich repeat protein 19): Fbxl19<tm1.2Hko>/Fbxl19<tm1.2Hko> PMID:29809150
- Fgfr1 (fibroblast growth factor receptor 1): Fgfr1<tm1Jrt>/Fgfr1<tm1Jrt> PMID:8001822
- Fuz (fuzzy planar cell polarity protein): Fuz<Gt(OSTGST001398)Lex>/Fuz<Gt(OSTGST001398)Lex> PMID:21935430
- Glmn (glomulin, FKBP associated protein): Glmn<Gt(OST109778)Lex>/Glmn<Gt(OST109778)Lex> PMID:22405651
- Has2 (hyaluronan synthase 2): Has2<tm1Jam>/Has2<tm1Jam> PMID:10930438
- Hectd1 (HECT domain E3 ubiquitin protein ligase 1): Hectd1<opm>/Hectd1<opm> PMID:17442300
- Hif1a (hypoxia inducible factor 1, alpha subunit): Hif1a<tm1Jhu>/Hif1a<tm1Jhu> PMID:9436976
- Hira (histone cell cycle regulator): Hira<tm1Pjs>/Hira<tm1Pjs> PMID:11884616
- Kat2a (K(lysine) acetyltransferase 2A): Kat2a<tm1Roth>/Kat2a<tm1Roth> PMID:11017084
- Mapk7 (mitogen-activated protein kinase 7): Mapk7<tm1Jsca>/Mapk7<tm1Jsca> PMID:14675480
- Med12 (mediator complex subunit 12): Med12<tm1Hsch>/Y PMID:20630950
- Mixl1 (Mix paired-like homeobox): Mixl1<tm1Robb>/Mixl1<tm1Robb> PMID:12117810
- Ovol2 (ovo like zinc finger 2): Ovol2<tm1Xdai>/Ovol2<tm1Xdai> PMID:16423343
- Pmm2 (phosphomannomutase 2): Pmm2<tm1.1Cknr>/Pmm2<tm2.1Cknr> PMID:22157680
- Ptk2 (PTK2 protein tyrosine kinase 2): Ptk2<tm1Imeg>/Ptk2<tm1Imeg> PMID:7478517
- Stk11 (serine/threonine kinase 11): Stk11<tm1Tpm>/Stk11<tm1Tpm> PMID:11509733; Stk11<tm2.1Tpm>/Stk11<tm2.1Tpm> PMID:11509733
- Vcl (vinculin): Vcl<tm1.1Whz>/Vcl<tm1.1Whz> PMID:20644727

Further genes annotated to more specific terms (16):
- Alx1 (ALX homeobox 1)
- Aldh1a3 (aldehyde dehydrogenase family 1, subfamily A3)
- Rtel1 (regulator of telomere elongation helicase 1)
- Kdm2b (lysine (K)-specific demethylase 2B)
- Fn1 (fibronectin 1)
- Vax1 (ventral anterior homeobox 1)
- Cfl1 (cofilin 1, non-muscle)
- Ttn (titin)
- Hyal2 (hyaluronoglucosaminidase 2)
- Prdm1 (PR domain containing 1, with ZNF domain)
- Ski (ski proto-oncogene)
- am (amputated)
- Atp2c1 (ATPase, Ca++-sequestering)
- Sox10 (SRY (sex determining region Y)-box 10)
- Arl6 (ADP-ribosylation factor-like 6)
- Rspo2 (R-spondin 2)
